abnormal sarcomere morphology
Mus musculus, Mouse Genome Informatics, Mammalian Phenotype annotations of single-gene genotypes

any structural anomaly in the segment of a myofibril between two Z lines comprised of multi-protein complexes composed of three different filament systems; these systems work together to contract and relax muscle

Identifier: MP:0004090
Parent terms: is a abnormal muscle fiber morphology; is a abnormal intracellular organelle morphology
Child terms with annotated genes: abnormal A band morphology (10); abnormal I band morphology (42)

Genes whose perturbation gives this phenotype (58):
- Casz1 (castor zinc finger 1): Casz1<Gt(CJ0565)Wtsi>/Casz1<Gt(CJ0565)Wtsi> PMID:25190801
- Cacna1s (calcium channel, voltage-dependent, L type, alpha 1S subunit): Cacna1s<mdg>/Cacna1s<mdg> PMID:8143864
- R3hdml (R3H domain containing-like): R3hdml<tm1Mita>/R3hdml<tm1Mita> PMID:31524320
- Zdhhc16 (zinc finger, DHHC domain containing 16): Zdhhc16<tm1Goff>/Zdhhc16<tm1Goff> PMID:26644582
- Neb (nebulin): Neb<tm1Slbt>/Neb<tm1Slbt> PMID:16902413; Neb<tm1(cre)Chen>/Neb<tm1(cre)Chen> PMID:16769824; Neb<tm1.1Hgra>/Neb<tm1.1Hgra> PMID:23715096
- Dhtkd1 (dehydrogenase E1 and transketolase domain containing 1): Dhtkd1<tm1Zgwg>/Dhtkd1<tm1Zgwg> PMID:29661920
- Klhl40 (kelch-like 40): Klhl40<tm1.1Itl>/Klhl40<tm1.1Itl> PMID:25940086; Klhl40<tm1(KOMP)Vlcg>/Klhl40<tm1(KOMP)Vlcg> PMID:24960163
- Opa1 (OPA1, mitochondrial dynamin like GTPase): Opa1<tm1.1Geno>/Opa1<+> PMID:23250881
- Myh11 (myosin, heavy polypeptide 11, smooth muscle): Myh11<tm2Peri>/Myh11<tm2Peri> PMID:19011095
- Tcap (titin-cap): Tcap<tm1Rnk>/Tcap<tm1Rnk> PMID:21799151
- Kalrn (kalirin, RhoGEF kinase): Kalrn<tm2.1Npl>/Kalrn<tm2.1Npl> PMID:23116210
- Akap13 (A kinase anchor protein 13): Akap13<tm1Segj>/Akap13<tm1Segj> PMID:20139090
- Trim54 (tripartite motif-containing 54): Trim54<tm1Eno>/Trim54<tm1Eno> PMID:17360532
- Styxl2 (serine/threonine/tyrosine interacting like 2): Styxl2<tm1.1Nju>/Styxl2<tm1.1Nju> PMID:38829202
- Casq1 (calsequestrin 1): Casq1<Gt(OST82566)Lex>/Casq1<Gt(OST82566)Lex> PMID:17627988
- Mybpc1 (myosin binding protein C, slow-type): Mybpc1<em1Lbmc>/Mybpc1<+>
- Cfl2 (cofilin 2, muscle): Cfl2<tm1.1Itl>/Cfl2<tm1.1Itl> PMID:22343409
- Plpp7 (phospholipid phosphatase 7 (inactive)): Plpp7<em1Eno>/Plpp7<em1Eno> PMID:33514739
- Vegfa (vascular endothelial growth factor A): Vegfa<tm1Pec>/Vegfa<tm1Pec> PMID:10229225
- Daam1 (dishevelled associated activator of morphogenesis 1): Daam1<Gt(RRT390)Byg>/Daam1<Gt(RRT390)Byg> PMID:21177343
- Dmpk (dystrophia myotonica-protein kinase): Dmpk<tm1Rdd>/Dmpk<tm1Rdd> PMID:8673132; Dmpk<tm1Rdd>/Dmpk<+> PMID:10021468
- Lmod2 (leiomodin 2 (cardiac)): Lmod2<tm1(KOMP)Vlcg>/Lmod2<tm1(KOMP)Vlcg> PMID:26487682; Lmod2<Tn(pb-Act-RFP)1.1Zhu>/Lmod2<Tn(pb-Act-RFP)1.1Zhu> PMID:27274810
- Actn2 (actinin alpha 2): Actn2<em1Kage>/Actn2<em1Kage> PMID:36899856
- Tnni3 (troponin I, cardiac 3): Tnni3<tm1Jww>/Tnni3<tm1Jww> PMID:9915769
- Cap2 (cyclase associated actin cytoskeleton regulatory protein 2): Cap2<tm1e(EUCOMM)Wtsi>/Cap2<tm1e(EUCOMM)Wtsi> PMID:22945801
- Acta1 (actin alpha 1, skeletal muscle): Acta1<tm1Hrd>/Acta1<+> PMID:22067542
- Synm (synemin, intermediate filament protein): Synm<tm1.1Ics>/Synm<tm1.1Ics> PMID:25179606
- Calr (calreticulin): Calr<tm1Mlk>/Calr<tm1Mlk> PMID:17112388
- Xirp1 (xin actin-binding repeat containing 1): Xirp1<tm1Jl>/Xirp1<tm1Jl> PMID:17766470; Xirp1<tm1Dofr>/Xirp1<tm1Dofr> PMID:19843512
- Smarcd3 (SWI/SNF related BAF chromatin remodeling complex subunit D3): Smarcd3<tm1.2Bbr>/Smarcd3<tm1.2Bbr> PMID:29183906
- Cxadr (coxsackie virus and adenovirus receptor): Cxadr<tm1Dvst>/Cxadr<tm1Dvst> PMID:16079292
- Ttn (titin): Ttn<tm1Mgot>/Ttn<tm1Mgot> PMID:17360664; Ttn<tm2.1Mgot>/Ttn<tm2.1Mgot> PMID:19679835; Ttn<tm2.1Hgra>/Ttn<tm2.1Hgra> PMID:25246556
- Tnnt2 (troponin T2, cardiac): Tnnt2<tm1Mmto>/Tnnt2<tm1Mmto> PMID:18671960
- Actc1 (actin, alpha, cardiac muscle 1): Actc1<tm1Jll>/Actc1<tm1Jll> PMID:9114002
- Myo18a (myosin XVIIIA): Myo18a<tm1b(KOMP)Wtsi>/Myo18a<tm1b(KOMP)Wtsi> PMID:30737279
- Mapt (microtubule-associated protein tau): Mapt<tm3.1(FUS)Neas>/Mapt<+> PMID:26842965
- Mir208a (microRNA 208a): Mir208a<tm1.1Eno>/Mir208a<tm1.1Eno> PMID:17379774
- Dnajb4 (DnaJ heat shock protein family (Hsp40) member B4): Dnajb4<em1Sngi>/Dnajb4<em1Sngi> PMID:36512060; Dnajb4<em2Sngi>/Dnajb4<em2Sngi> PMID:36512060
- Ryr1 (ryanodine receptor 1, skeletal muscle): Ryr1<tm1.1Dhm>/Ryr1<+> PMID:19959667; Ryr1<m1Nisw>/Ryr1<+> PMID:25564733
- Gaa (glucosidase, alpha, acid): Gaa<tm1Rabn>/Gaa<tm1Rabn> PMID:9668092
- Hspb7 (heat shock protein family B (small) member 7): Hspb7<tm1.2Chen>/Hspb7<tm1.2Chen> PMID:29078393
- Rangrf (RAN guanine nucleotide release factor): Rangrf<tm1.1Tke>/Rangrf<tm1.1Tke> PMID:35533905
- Med30 (mediator complex subunit 30): Med30<m1Btlr>/Med30<m1Btlr>
- Flnc (filamin C, gamma): Flnc<tm1.1Rsdf>/Flnc<+> PMID:26472074
- 3425401B19Rik (RIKEN cDNA 3425401B19 gene): 3425401B19Rik<em1Liyu>/3425401B19Rik<em1Liyu> PMID:38950288
- Stac3 (SH3 and cysteine rich domain 3): Stac3<tm1a(KOMP)Wtsi>/Stac3<tm1a(KOMP)Wtsi> PMID:23818578
- Gt(ROSA)26Sor (gene trap ROSA 26, Philippe Soriano): Gt(ROSA)26Sor<tm37(H1/tetO-RNAi:Tafazzin)Arte>/Gt(ROSA)26Sor<+> PMID:21068380; Gt(ROSA)26Sor<tm1(H1/tetO-RNAi:Fxn)Dhg>/Gt(ROSA)26Sor<+> PMID:29257745
- Cisd2 (CDGSH iron sulfur domain 2): Cisd2<Gt(XS0445)Wtsi>/Cisd2<Gt(XS0445)Wtsi> PMID:22343142
- Lmna (lamin A): Lmna<tm2.1Gbon>/Lmna<+> PMID:23575224
- Tmod1 (tropomodulin 1): Tmod1<tm1Vmf>/Tmod1<tm1Vmf> PMID:14657235
- Rbm20 (RNA binding motif protein 20): Rbm20<tm1Hgra>/Rbm20<tm1Hgra> PMID:24599837; Rbm20<em3Wguo>/Rbm20<+> PMID:35041844
- Klhl31 (kelch-like 31): Klhl31<em1Eno>/Klhl31<em1Eno> PMID:28872460
- Vcp (valosin containing protein): Vcp<tm1Itl>/Vcp<tm1Itl> PMID:23029473
- Chchd10 (coiled-coil-helix-coiled-coil-helix domain containing 10): Chchd10<em8Lutzy>/Chchd10<+> PMID:30877432
- Bin1 (bridging integrator 1): Bin1<tm1Gcp>/Bin1<tm1Gcp> PMID:12773571
- Nebl (nebulette): Nebl<tm1.1Epu>/Nebl<tm1.1Epu> PMID:33861145
- Itpa (inosine triphosphatase (nucleoside triphosphate pyrophosphatase)): Itpa<tm1Skmi>/Itpa<tm1Skmi> PMID:19498443
- Lmod3 (leiomodin 3 (fetal)): Lmod3<em1Eno>/Lmod3<em1Eno> PMID:25774500; Lmod3<Tn(pb-Act-RFP)1.1Zhu>/Lmod3<Tn(pb-Act-RFP)1.1Zhu> PMID:26035871

Further genes annotated to more specific terms (20):
Bag3, Bcar1, Capn3, Chd4, Col13a1, Des, Dst, Epg5, Gmppa, Hdac2, Hey2, Hspb8, Ldb3, Mtm1, Mybpc3, Myl2, Mypn, Pdlim5, Ppp2r5c, Slc8a1
